oxidoreductase activity, acting on NAD(P)H, heme protein as acceptor (GO:0016653)
Danio rerio, FishEnrichr library GO Molecular Function 2018

Set type: genes annotated to a Gene Ontology molecular function

Genes (11):
cox15 nos2b cygb1 xgb cygb2 ndor1 nos1 nos2a porb mtrr pora
